Factor: PAX2 (paired box 2)
Organism: Homo sapiens
Source: GTRD 20.06 (part 1 of 4)
Method: at least one ChIP-seq meta-cluster of the factor in the promoter, -1000 to +100 bp from the transcription start site

Bound genes (9268):
LAMA5, WWC1, ACTR3-AS1, AC138230.1, FDFT1, BMP8A, ENSG00000280326, COMMD6P1, HBA1, ORAI2, RPL30, KCTD15, AC114956.1, AC134312.4, TCTN1, RNU6-1105P, DNTTIP1, CDCA7L, ENSG00000259287, S100A14, PDPR2P, CADPS2, QRSL1P2, MRPL20, Z97652.1,
ENSG00000231920, DNAJC11, DUSP28, DNAAF4-CCPG1, LACTB2, DHX35, ENSG00000185960, PAPLN, IRF3, PLEKHM1, NT5DC3, ZP1, KRT5, TUBGCP4, AC009803.3, RCOR3, NMD3, ZNF407-AS1, CHDH, ENSG00000279713, SCN4B, CTNND1, LINC01483, LRRC41, TSPAN14,
PRUNE1, SDR39U1, LINC02391, MIR190A, PACRG-AS1, AP000721.2, PLEKHA7, ENSG00000228903, PHF12, ENSG00000253330, CACNA1E, LOC124904048, AFF3, ACTG1P25, RAB25, MET, RPL32P23, ADIPOR1, POFUT3, NT5C3AP1, RNF4, AC254629.1, VSIG2, YY1, LOC101929698,
ENSG00000280068, RACGAP1, TNFRSF10A-DT, ACY1, PILRA, FMC1, GNA12, CEP85, NAB2, POFUT1, RUNX1T1, ERI1, ZFP14, LMBRD1, UBE2E2, POLB, ENSG00000258179, KCNH3, ENSG00000283563, LHX6, MAP3K7, ATP8B3, MISP3, AC126365.1, BTG3,
PREPL, AC233702.7, LINC01108, BAZ2B, DHFR2, DLG5, BTBD1, MTERF4, ARPC3, ENSG00000232504, ACAP3, TMEM109, STX18-AS1, NOC2LP1, ESRP2, RSPH1, GNAS-AS1, IL38, RPS2P3, GPBP1L1, SF3B1, TNFAIP2, PSMB1, PDCD11, FBXO31,
COMP, TMEM129, PMS2CL, TM4SF4, CCNYL7, TMEM126A, NDUFS3, AL158847.1, DBNL, NDUFA11, BAZ1B, ENSG00000145075, KICS2, DEFB135, BCL3, GRK1, AC106739.1, TMEM120A, ANKRD11-AS2, MIR4470, NSMCE4A, ENSG00000142539, PDCD6IP, PNP, TMEM63B,
ENSG00000258404, AKAP2, CDK5R2, NR4A3, GGH, LAD1, FNDC1, RTRAF, MDGA1, ENSG00000225446, ENSG00000231894, PSME3, CMTR1, ENSG00000280717, TMEM41A, ZNF213-AS1, ENSG00000238166, EFCAB10, XRN1, DEXI, TMPRSS4, ENSG00000258881, AC118344.1, RINL, TRAF4,
SNHG21, L1CAM, CDC25A, MICU1, LINC01003, MTFR1L, OPLAH, ENSG00000214041, RPS16, PRPF40B, ENSG00000259088, MNT, HIPK1-AS1, MEOX1, AC006581.2, PRRC2B, AC008703.1, FAM204A, GPSM1, ENSG00000253720, PLA2G4F, DLGAP4-AS1, DPF3, MIR151A, XPC,
ENSG00000268744, TICAM1, SRCAP, ZSCAN5B, ENSG00000230289, RPS13P4, LINC00494, NARS2, SNORD114-13, MRPL22, TLE6, ENSG00000237004, ENSG00000203546, USP21, ENSG00000186301, GLYR1, SMARCA4, LINC03009, EIF3H, WASHC4, CHEK2, PBK, NKX6-1, POLR2H, SNRNP27,
NT5C2, STT3B, MIR762HG, ST6GALNAC2, RAD23B, AFAP1L1, CLCNKA, AC104129.1, ENSG00000267140, LHFPL7, CCT7, EXOC2, DNAAF5, CDH3, CALCP, ZNF256, APOBEC3A, ENSG00000236773, WFDC9, ENSG00000257129, HSD3B7, HK2, SCFD1, KSR1, HIF1AN,
AC005332.1, DGAT2, LSM4, CSTF3-DT, TMEM97, C1QTNF8, LAT, POFUT2, CORO1B, NOB1, AGAP1, C7orf25, TBX3, KCNK4-CATSPERZ, PI4K2B, NAT10, TMEM178B, ENSG00000259350, PNPLA6, TTC12, AC022613.3, L3MBTL2, GFI1B, POLRMT, GIPR,
TMC8, JAGN1, ADARB1, PSAT1, SYN3, CRYZL2P-SEC16B, ZNF799, SNRPD3, LOC105370941, ATAD2, ABCA2, MRPL55, FBN2, KIFAP3, PRRG2, MAOB, PPP1R3D, ENSG00000256206, ENSG00000219095, NUP62, MINDY2-DT, TBCD, AC012317.1, DIRAS1, ADCK1,
B3GALT9, NCOA5LP, ZBED6, TTK, BPIFC, GFM1, GFM2, SART1, SIRAL2, PAQR5, RNA5SP363, CLDN10-AS1, MORF4L1, RHOBTB1, AC009133.4, DENND5A, LOC101929473, SLC39A3, SYT7, RAET1G, ZNF136, TRAF1, IRX4, HEY2-AS1, IQCE,
RDH16, DCP1A, BCAS2, ENSG00000249795, RAB6C, SLC9A8, CHMP3, NCOA4, AC005692.1, XKR5, GALK2, WRAP53, MIR4500HG, ENSG00000204003, ENSG00000237259, REM1, TMED8, SEPTIN2, SPATA41, ELP3, ENSG00000283000, SPDYE2B, NXT1, HNRNPF, TRMT10B,
ARHGAP21, ENSG00000275386, USP30, CEP68, LINC02454, CELA3B, ENSG00000276670, NOL12, TRBV6-7, MRGBP, SNORD114-1, PSEN1, SLC26A11, MICALL1, MIR1302-5, RAI14, MARCHF6, AC022447.5, AC007731.3, SOWAHA, ATXN2-AS, PLLP, CYP39A1, ENSG00000267484, SCP2,
KIFC1, AEBP2, LINC00467, NDUFA10, YBX1P4, ZBTB2, WDR26, LOC105373352, FAXDC2, ZNF572, ZNF385B, UBE2I, ARHGAP32, TBC1D3P1-DHX40P1, DVL1, RNU7-35P, EHD1, CRTAP, YPEL3, WNT4, BASP1, RNU4-74P, NPB, AC009065.5, SFXN5,
ENSG00000279244, TP53I11, ENSG00000218300, FBXO42, TFR2, AC104521.1, CPE, PSMB8, MCF2L, COX5A, PACSIN3, UBE2J2, KIF5C, FCGRT, TFEB, ALKBH6, HOMER2, R3HDM4, SUSD3, ENSG00000266520, DCDC1, BCAR3, POLR2L, MLKL, DEGS1,
ENSG00000224944, ENSG00000258924, NCBP2AS2, RNF216P1, NF2, PSMF1, GEM, COA8, FOXN2, MX2, C11orf52, ENSG00000228624, AC025280.1, MID1IP1, PRDX2, FER1L4, NUDCD3, SLU7, RBAK-RBAKDN, TMBIM4, ATP6V1H, AC073314.1, WNT5B, RPGRIP1, FPGS,
RN7SL132P, PCBP4, TMA7B, CYFIP2, CAV2-DT, AP002439.1, ISM1, MYADM, ZNHIT3, ZNF229, TMEM237, DNAL1, FBLIM1, CTBP1, MIDEAS, TGIF2-RAB5IF, SLC51A, UCK2, TBL3, SCRT1, ENSG00000170919, MYO15A, LOC105373346, DMTF1-AS1, DRAP1,
AHCYL1, CCAR2, SH2D6, CLTCL1, AL020996.1, HMGN1P6, DNAH14, GTF2IRD2B, PARG, WAC, JHY, SQSTM1, PPHLN1, TSSC4, GYG1, AL031587.3, SALL4, PNRC1, CDK18, PPP5C, INHA, MPZL3, ADCY9, ENSG00000123009, ENSG00000250349,
CA11, MT-TT, AC009511.2, PKD1-AS1, RBSN, PRKD1, SPPL2A, ENSG00000232532, PNPLA7, USP32, MIR638, BPHL, ZNF16, GPRC5A, E2F5, MED24, GPR39, ACTG1P15, AP005432.1, CCDC134, AP006748.1, AC087672.1, P4HB, FUT9, RPSAP31,
NUMA1, ZSCAN21, COMMD3, ARHGAP23, ENSG00000267980, PAIP2, MIR496, GPR176, MPPE1, LCMT1, CENPV, XPR1, PRPF8, MAPKAPK5, RNU4-68P, SNX19, AL132712.2, ETV3, ENSG00000223508, PPP3CB-AS1, ZNF639, TRMT44, ABR, AC003991.1, S1PR5,
TRABD2B, LARP1, ENSG00000243044, EPB41, AL162258.2, CLCF1, HMGN5, RAPGEF3, HNF4G, DAB1, LGALS4, PALM2, FAM217B, WDSUB1, PDSS1, ENSG00000253415, COG3, RETREG3, SLC35A1, AC022558.3, OSR1, EGLN1, AC020634.2, ENSG00000273998, MEAK7,
CFAP97D2, SDAD1, TEAD1, EIF4E3, GEMIN7, AC010319.5, BMS1, BCAT2, LINC02538, CLIC3, PLXNB3, RNF44, EVL, PWP1, MCTP1, ENSG00000227755, PRKAB1-AS1, ADORA2A, PLXNB1, PCARE, AC111182.1, TMPRSS9, ARNT2, ILF3, NDE1,
FGF18, HILPDA-AS1, AL035420.3, CTSL, TMPRSS6, LRIG3, RBM15-AS1, ENSG00000228327, Z69666.1, SYP, BTBD16, ANGPTL6, ENSG00000204060, SF3B6, PAH, DOCK6, CEP131, SYT17, KIF11, KPNA2, ENSG00000262777, FRMD5, UROD, ENTPD6, MATR3,
MIR193B, CDH13-AS2, EP400P1, LOC124900246, ZNF233, MIR200C, ACSF3, AC027801.1, LOC102724159, RMND1, ENSG00000259467, RBM39, PDRG1, BAP1, SKIL, RNU6-170P, ENSG00000256861, LINC00336, RAET1K, ENSG00000255329, DNPEP, COL16A1, CLDN7, ENSG00000232503, RNU6-497P,
PCLAF, SORL1, LINC00174, ARRDC3, TGIF2, CUEDC2, ENSG00000253549, CLCN4, FOSL1, PRR22, SLFN13, PABPC4, IGFLR1, AC079075.1, ABCA5, FST, ATP9B, ZNF749, DCTN5, RABGEF1, UBXN2A, ZNF449, LOC100128362, NDUFS8, MIR3190,
ENSG00000253819, PDE7B, CFAP20, RBM25, ITGB4, GNL2, ECHDC1, PPP1R35, CIRBP, CENPS-CORT, ANXA6, EPS8L1, KDM4B, RMP64, PSMD9, SH3GL1, PLCG1, SRRT, SSBP3, MYO9A-AS1, MAT1A, AC083900.1, UTRN, SPATA21, LINC01484,
TAS1R1, OPA1, ENSG00000278572, ENSG00000245970, RNF227, ITGAL, ZNF606, SAA1, AP2M1, ELMO3, OVOL2, PTTG1IP, EMID1, CRISPLD2, SMG9, SPIDR, AP1B1P1, ENSG00000257830, LINC00362, ITGB2, AP002807.1, FIBP, RASA3, PKP2, RNF130,
ESYT3, MIR4277, XRCC3, AC007014.2, ENSG00000200867, TMEM33, ZNF530, CPB2-AS1, ENSG00000215158, QTRT2, ENSG00000273432, IDH1, ATP7B, AC005342.1, ENSG00000262692, ENSG00000228050, ERMP1, HSPE1-MOB4, EMC1-AS1, AC093904.1, AC073957.2, UBR4, NFKBIE, IKBKE, GATM,
TRAPPC2L, FGF13-AS1, SLC7A2, NCBP2, OTUD6B-AS1, ENSG00000217783, LINC03143, ENSG00000253395, FXN, LINC01502, LINC01399, IFI27L1, MIR4320, AGFG2, GLS2, PSMD1, PAPOLG, INO80B, SIPA1L2, AL031714.1, MRPL30, ACKR3, LIX1L, FAM50A, ZCCHC4,
GFPT1, GTF2H4, AC005379.1, CCDC146, PRKDC, PRPSAP1, PSMB4, NGEF, SNORD58B, TTLL4, CCNB3, UBE2V2, WIPI1, LINC02387, MPHOSPH9, AC008652.1, ENSG00000242531, KATNIP, CACHD1, ATP1A1, TLR5, DDX18, AC018731.1, ENSG00000253669, AC012467.2,
ATP5MF, HMCN2, SNAP47, DLGAP2-AS1, LOC124904542, APBA3, MOV10L1, AC005785.1, ZNF185, AC008280.3, ADGRF3, LINC01970, BMPR1A, ANKRD16, ENSG00000197536, AC011337.1, ENSG00000258677, FIRRM, STK11, AL360181.2, ENSG00000267740, GTF2H1, ENSG00000277602, ENSG00000239218, ACE,
ZNF761, BEND3, ENSG00000245958, BSND, VWA8, LINC01342, PRRT1, P2RX4, ENSG00000223965, MTDH, RNA5SP194, PIERCE1, RNU4-77P, RSBN1, LINC01864, NME5, SANBR, GNE, SYT1, AC018653.1, NCAPH2, AL137856.1, MIR5188, COPB2, GK5,
SHCBP1L, USP16, TNPO2, ENSG00000258952, LTO1, ENSG00000256725, SIL1, TTC39A, AC148477.2, VAV1, TGFA, CACNA2D3, AL132642.1, HIST1H3B, SLC25A24, CCDC85B, PIGQ, OPTN, KCNJ3, DUOXA2, DBI, KCTD11, PRKN, JSRP1, ZNF775,
C8orf33, AC069185.1, GALNT16, NSUN5, R3HDM2, TCP11, ENSG00000269303, WWP2, AC104534.1, RPL7L1P16, GPATCH2, AC112236.2, CRY2, ISG15, DNAH17, AC008957.3, HOXC5, PLSCR1, ENSG00000270024, POC5, SDAD1P1, POLR1H, IQCK, RRP8, CD163L1,
LINC01686, CCDC97, PACS1, NBAS, ARRDC1, DNAJC1, AC012065.3, XPNPEP1, ANKRD44, ENSG00000235910, LOC124901165, ENSG00000230634, ZFYVE16, SCGB1D2, LCA5L, LTF, C11orf68, LACTB2-AS1, EIF5, HSCB, ENSG00000236021, YLPM1, ENSG00000224713, ENSG00000235237, AC121247.1,
REC8, ARAP2, ZDHHC14, FAN1, ALKBH3, COX19, COQ8A, ABLIM3, IFT81, ENSG00000251535, ZNF461, ENSG00000245694, FBXL14, SNHG4, ENSG00000258653, MCM9, ADARB2, TSPAN18, SOS1, SLC34A3, TPM3, AC078802.1, ENSG00000257839, HTD2, TOP6BL,
GPI, NHP2, RNU6-103P, Y_RNA, AC005696.1, ENSG00000235042, PMP22, NIPSNAP3A, CTHRC1, CYMP, FNBP1, PLD2, MRRF, INO80E, FAM13A, TIAM2, ABAT, HS6ST1, ARID5B, AC126763.1, CLCN7, TMEM72, KDM4D, ENSG00000182057, KIFC3,
MIR9-3HG, AC073389.1, MICAL3, RNU6-998P, POLD1, C2CD4C, AC074327.1, RPA3, NKTR, TM2D3, LINC00680, MAGI1-IT1, PAG1, MAP4K1-AS1, PPP1CA, ENSG00000198948, STK3, SCAF4, ALG12, ENSG00000232098, DDX41, HCAR1, BRIX1, ZNF770, CERS1,
CEP120, USP49, NPTN-IT1, MED8, IL13, ENSG00000258253, ENSG00000251151, TTC27, USP2-AS1, AZIN1, C18orf32, LINC02927, SHISA4, MMP2, GPR148, TNFRSF9, CHTF18, APBB2, ENSG00000180385, GSX2, C1QTNF6, PPP2R3C, CTSD, ENSG00000259867, GLRX5,
SLC17A8, MIR4259, WDR89, PIH1D1, SLC29A2, EPS8L3, PARL, CRKL, FAM111A, C2orf68, CRYZL2P, ENSG00000267654, AMPD2, EEF1AKMT2, LOC119746555, STEAP1, RNVU1-2, S100A4, APPL2, RIPOR1, LGI1, GTF2H3, THADA, AC022733.2, PPIH,
TAB3, ENSG00000258531, LIMK2, L3MBTL1, ST3GAL4, ENSG00000063587, AC026770.1, ZNF593, GPALPP1, SCARF2, TFAP2C, KIN, ANTXR1, ENSG00000240338, AL590714.1, DNAJC17, ENSG00000227014, PFKFB4, AP1B1P2, LOC122455340, SAMD15, AC091917.1, DLEU2, OSBPL5, MFSD2B,
TTC24, RPL23AP7, MIR520C, CD44, NDUFV2-AS1, FBXW7, MIIP, PRR19, BTBD8, IPO4, KSR2, MIX23, WDR35, FHAD1, TMCO1, GALNS, PAX2, EIF2AK3-DT, HDAC8, ABHD4, GPAA1, INTS6L-AS1, CYCS, PDE6B, ZNF106,
LOC100130548, CASK, AL049794.2, RCCD1, HERC1, ENSG00000263627, RGCC, SHANK2, PUS7, RNU6-1331P, KLF6, LRIG2-DT, BFSP2-AS1, TAF6L, SLC22A20P, ENSG00000226664, PIGO-AS1, RN7SL23P, MTUS1, IFRD2, BFAR, ENSG00000256591, LOC124900824, SCGB3A2, AL360012.1,
GGCTP1, RNU6-213P, KAZALD1, CRCP, NREP, PIP4P2, PHETA1, SNHG12, MRPS5, EMP2, RNU7-27P, SH3BGR, DDX23, AC011005.4, PPIF, DLEC1, SAT1, AC110769.2, ENSG00000280214, SLC7A8, ENSG00000277324, TSC2, PLEKHG3, NT5DC2, ENSG00000257155,
CENPP, ENSG00000237978, ENSG00000277764, GOLT1A, COQ10A, AC025262.1, RUVBL1, RNMT, MPV17L, MIR6715B, ADAM8, COPS4, SMOC2, RNF38, GPR146, AMZ2P1, FAM241B, RN7SL646P, LOC124902101, VGF, GAK, ENSG00000279901, TECTB, ERO1B, ATP5F1E,
RBCK1, ENSG00000280149, GUCD1, PLXNA1, ZNF281, ATP6V1B2, VWA8-AS1, RNASE3, DISC1, ENSG00000270842, ENSG00000278752, PMPCB, LINC01999, LOC100419624, ENSG00000277524, ENSG00000238141, ENSG00000196295, ZFR, TMEM168, ANKRD20A5P, Telomerase-vert, PRICKLE2, KCNAB1, PTPRN2, ATXN2,
PPP6R1, SNRPD1, COL6A4P1, WDR11-DT, FAM221A, CCT6A, SPATA13, EEF2K, ABTB3, CLDN11, LFNG, OGDHL, ZNF346, NOVA2, ZEB2, ZMYM2, NRDC, MYL5, MISFA, NSMCE1-DT, LOC651644, ENSG00000279362, ABCB9, HELZ2, COX7C,
DEFB124, ENSG00000259709, CCT3, LOX, RBBP8, PBX1, SNORD83B, MICAL2, PRKCSH, ELN, STK4-DT, KLK4, ENSG00000200091, CDYL, AC008870.3, SERTAD3, PHF1, LINC02241, IMPA1, ENSG00000258595, AP005131.6, CAPS, AKNA, EYA2, SLC17A5,
SPATA2L, CYP4F22, ANKRD31, SULT4A1, ARHGEF11, RAP1GAP, CIT, ZFAND2A, TRMT13, ENSG00000206120, AC021188.1, CRYBG2, FBF1, PICALM, RNA5SP384, ENSG00000262560, NUBPL, RYR1, WWTR1-AS1, PTP4A3, SPECC1, RPL5P24, ENSG00000243300, CEP290, WASHC2C,
CORO2B, MFGE8, EIF4E2, HILPDA, YARS1, COX4I1, GDPD1, SWAP70, LONP2, GTF3C5, METTL21A, TSGA10, TRUB1, AC232271.1, AC053503.5, ZNF488, SYNJ2BP-COX16, SLC12A4, RPS6KA5, ERVK3-1, CCKAR, COPS6, LINC02317, AL161938.1, CSE1L,
KLHL17, PABPN1L, DCAKD, VPS45, HS1BP3, TIMM8B, AAGAB, ACTBL2, STAR, RPS10-NUDT3, MIR550B2, ATL3, AC005546.1, ENSG00000231703, RPUSD2, ENSG00000186493, ENSG00000258665, AC136628.4, SSH3, LRATD1, AF129408.1, GAD1, ENSG00000279799, ENSG00000213201, ITFG2-AS1,
CCZ1P1, HEATR5A, FHIT, UBE2O, PYGO2, TBX2, RGS6, ADRA2A, ATP11A-AS1, PEDS1, PPP1R15A, NEK5, G3BP2, GRM4, MATCAP2, ATP7A, AL513122.2, LINC02990, ENSG00000267699, ZNF668, SPAG5, SMAD7, ENSG00000264538, ARL6IP5, GCC2,
AC107905.1, FBXL6, SLC2A9-AS1, XPO6, GABBR2, CMC4, SLC2A4RG, BCL6, PIWIL1, AC018521.4, BRD3OS, BLK, ARMH1, TERC, FGF9, ENSG00000281126, AC098934.4, RNF183, ENSG00000257802, WIZ, SLC25A18, ENSG00000227245, EFCAB8, RNU6-964P, NOL10,
MLF1, FIGNL1, HYAL1, AL157813.1, PGA5, VPS8, KIF14, CHMP4B, GCLM, DIAPH1, ENSG00000279358, DEFB104A, ENSG00000239465, KRT18, SCD5, NDUFB8, AP002478.2, RECQL5, UBE2R2, EXD3, ACTA2, ZFAND1, PAK4, GADD45G, CPNE6,
MPDZ, ENSG00000261635, ENSG00000254706, ENSG00000235586, CITED1, SOD2, CRLF1, NECAB3, FBXO34-AS1, TOP3A, ZNF891, SMTNL2, ENSG00000254610, MIR4269, AL049796.1, TFDP1, KMT2E, LOC105370103, HR, GPA33, AL020997.2, MAP4K1, ENSG00000198211, LINC00028, CST5,
UBE2V2P4, Metazoa_SRP, LINC01833, ENSG00000234379, MAP7, ENSG00000233537, PRRT2, CLASP1, TPSAB1, MIR378D2HG, TMEM86A, HES2, ATXN2L, ENSG00000272822, DCUN1D4, RPN2, ENSG00000255968, RNVU1-15, AC010542.4, MIR4681, LSM7, DEFB129, PIP5K1A, AC018521.2, AREL1,
SRP72, CINP, KITLG, RRBP1, MTHFD1L, GCFC2, ZNF24, TRAF3IP2-AS1, GPN3, CSTF1, ITGB1BP1, AC022154.1, LINC01043, PPTC7, ATP6V1E1, AC005538.1, AC105345.1, LINC01634, SPAG11B, NEB, AL160286.2, ST3GAL2, ZMYM1, RNVU1-7, URM1,
LINC01843, ENSG00000271264, KRR1, SLCO5A1, AC010761.5, INPP5B, ENSG00000272162, MAPK6, ENSG00000253320, ORC5, NDUFB2, CCNB1IP1, ATP5F1C, TLE3, CABLES2, KRTAP10-12, SFSWAP, RNU1-30P, C5AR2, TRAM1, EPC1, LOC102724652, CYTH4, ENSG00000243404, NODAL,
EIF3B, FPGT-TNNI3K, RPL37, MSMO1, CCBE1, JCAD, PDP1, PIERCE2, CCDC71L, PHLDA1, HECTD2, RETSAT, BLACE, GCAWKR, CCT4, AL358472.4, DNMT1, TNRC6C-AS1, TAF3, SEPTIN8, PCED1B, LINC00310, FBN1, SLC47A1, TEX10,
ENSG00000236617, FAM240C, MTRF1L, DLGAP3, ADIG, ENSG00000259348, DRC4, CRTC1, MSR1, PRDM8, REV3L, OLR1, SURF1, ST6GALNAC1, NECAP2, C1orf105, DNAH2, AC092068.3, SLC30A5, SLC25A21, ENSG00000168852, ENSG00000213076, PSMB9, LOC124905068, MTA1,
DBF4, PKN3, AC087752.3, AP3B1, DNAJB6, ATP6V0D1, CREG2, LRRIQ3, ENSG00000215840, AL161729.2, MGC12916, CHCHD10, RN7SL735P, RFC4, KBTBD4, MAFA, AC245884.8, HAPSTR2, SRP14P3, ENSG00000271437, ENSG00000144455, MON2, CLSTN1, CNTROB, RRP1B,
EPHX3, LCN6, ENSG00000259296, MAST4, SNORD125, PHYH, AC083862.2, PRH1-PRR4, C3orf38, PITHD1, ZNF682, RBFOX3, ADGRL1, NCKAP5, DLGAP1, ENSG00000261067, SNORD114-18, MIR4727, TBC1D22B, DFFB, FAM171A1, TLL2, PSEN2, TMEM242, AAMP,
RNU6-982P, ENSG00000214077, TXNDC9, ENSG00000270499, ENSG00000268133, PRKX, FARSA, ENSG00000227036, NPHP3-ACAD11, PRRX2-AS1, AC009163.1, CDKN2C, GRK4, SDK1-AS1, MIR539, PRSS27, IGSF3, AC093620.1, KASH5, OTUD6B, LIN7C, RPTOR, DDX19A-DT, LRRC37B, ENSG00000261723,
NUP160, P2RX5-TAX1BP3, RBM17, SFMBT2, LYSMD4, ZNF76, ARRB1, ENSG00000228506, AC084125.3, CDC42, BMAL1, PVT1, EIF2B3, LRP4, SRI, TOMM20, NXPH3, ARHGEF10L, PALB2, AURKAIP1, PET117, XYLB, AHCYL2, RPRM, ALKBH4,
ALDH2, PEMT, C6orf132, RRN3, PTCH2, EPOR, TBL2, NRXN2, DHRS13, ZSWIM8, TSPAN31, MAPK10, CDK2AP2, EID1, ENSG00000279473, ENSG00000255669, ARFGAP2, ZNF282, MIR409, LOC102724023, SUPT7L, THG1L, ZFYVE21, FXR1, BDNF-AS,
ENSG00000244573, BBS9, PFKP, ENSG00000283234, MGAT4B, GABARAPL1, CCDC150, GPAA1P2, FRG1HP, SLC35D4, NUP205, MTURN, CCDC85C, TNFRSF10B, LOC100130612, PGS1, SGPP1, LOC124904411, NFKBIL1, LOC105369911, RPL38, ST14, CYBC1, SORBS1, PIF1,
HEXA-AS1, PGD, RPL29, VAC14, ENSG00000232696, ISM2, RNA5SP165, NOLC1, ENSG00000248924, BCL2L2, SCN4A, TAC4, MAP7D2, ARHGEF40, LBHD1, ENSG00000235084, MAP1LC3B, ENSG00000279164, AC026462.4, ENSG00000266117, ENSG00000266955, ENSG00000261029, PSMD12, USP11, CDH23,
RN7SL274P, DDHD2, RDH5, SCML2, AARS2, RBM19, ATF7-NPFF, CFAP73, ENSG00000255292, TMEM127, AJ003147.2, AC025154.1, PHLPP2, GOLM1, PCDH1, TSN, MDN1, ENSG00000255679, SLC15A3, SNORA5A, ENSG00000215838, OTUD7B, ANKRD12, BORCS7, NCAPD2,
PLEC, ENSG00000234426, RIC8B, DEAF1, USP3-AS1, INS-IGF2, LOC107985433, SPCS1, ISLR2, TRIM56, DRC9, ENSG00000264714, PHF10, SNORA13, AC010223.1, PXMP4, ENSG00000237351, CHMP1B, COPRS, MACO1, AC020661.4, KCTD7, ENSG00000256646, ENSG00000272556, ANKRD50,
EHF, NPTN, LUC7L2, MAX, STX16-NPEPL1, NDUFB6, ENSG00000270405, EEF1E1, TMEM14B, SNORA24B, UXS1, ZNF396, TXNDC5, EXOC7, TPPP, LARP7, CCDC121, ENSG00000251396, AL450267.1, ECHDC3, NFYB, SUCLA2, ENSG00000267725, RPL31P60, SETD3,
TSNAX-DT, TRGV1, U7, WDR25, CELF1, EBLN3P, ENSG00000120709, ENSG00000259459, PADI2, NPC2, ATP6V1E2, RPS5P5, AC103876.1, H2BC16P, NTNG2, SYNPO2, RN7SKP15, PRDM15, UBE2F, MIR148B, C1orf52, KCNH1, RFC2, CCDC186, CCHCR1,
TRUB2, ENSG00000202360, HSPA1L, CAT, KNTC1, KATNAL1, AC093010.2, WASHC5, ERF, HIBADH, KLHL42, HMGXB3, POP5, AC010536.2, MYO9A, DPCD, RTKN, MRPL57P1, EOLA1, CLNS1A, SPEN, TEX46, CCDC183, SUSD6, TP53,
ENSG00000187536, NDUFS6, LOC100422225, AQR, SLC38A6, ENSG00000233797, SETDB2, CHMP6, AHNAK, ARL2, WASHC2FP, SEC22B, ENSG00000271040, TCF12, AC127537.1, ROBO3, ENSG00000177738, UGCG, SS18L2, MSN, CCDC125, ENSG00000256351, ATF6, KIF2A, LOC101927557,
ZNF212, SAXO6, LOC105369167, JPX, PITPNM1, UBL5, SEMA3C, ENSG00000215720, ENTPD3-AS1, ARHGAP11A, ENSG00000260173, COPZ1, FBXO32, SLC9A7, ENSG00000267148, ENSG00000176183, PGAM1P5, TPSD1, TNS2-AS1, ZNF484, SNORD58A, LINC02688, WARS1, SH3D19, BDH1,
HIKESHI, AL731555.1, INSR, PARK7, LINC02029, ASNSD1, CUL7, UBA1, AL353708.1, GPR26, AGO2, ISYNA1, ZC3HAV1, MGST3, POR, ENSG00000255207, SZT2, LCN2, KLC3, ITIH5, CALM1, CSRNP1, MCCC1, NRL, MKNK2,
ZSCAN30, DTX2P1-UPK3BP1-PMS2P11, ENSG00000257231, VWA3A, CPAMD8, DERL2, LOC124900310, SLC39A1, PORCN, METRNL, RPL23P7, DHX37, SNF8, ATP5MC3, SUN1, MRPL36, PRDM9, LINC00639, ENSG00000279583, CHMP7, NOL3, AHCY, AC026461.3, AC034229.3, CMARR,
LINC02303, AC087292.1, NINL, PTPN12, FOLR1, VSIG10, SYNPO, OXNAD1, MRC2, YME1L1, CELSR1, TOMM5, TGDS, GMPR, MAPKAPK5-AS1, POLR2D, LAMA3, RHOC, SLC30A3, ENSG00000262001, ALPG, VPS13D, CNTN2, HRCT1, RPL37AP9,
IMPG1, H4C8, ALDH3B1, PLEKHF2, ENSG00000228146, LOC124900275, PRPF39, NEMP1, Z93930.3, ZNF146, AC011455.1, CLN8, TEX261, RNU6-1, SCARB2, FBXW4P1, MAPK8IP3-AS1, SMIM35, UQCRHL, FAM91A1, MILR1, ACVR1B, ZDHHC8BP, ZNF710, ENSG00000232917,
KRT8, ENSG00000225727, GINM1, SLC26A7, FBXO46, TAAR7P, ENSG00000247735, AP005264.1, EFR3B, CHURC1-FNTB, SLC9A3-OT1, BRD8, ENSG00000279673, TFIP11-DT, VAMP3, PIGG, MARCOL, TNFAIP8, PPIB, ENSG00000186854, UBA2, PSMC1, NOC3L, URB1, TGIF1,
ENSG00000204894, BICDL1, COPS3, ARHGAP22, PACSIN2, RAB26, EFNA3, SPSB1, RGS3, TMEM117, OCIAD1, IL11, ENSG00000260990, SOBP, ENSG00000270330, LOC124904813, KCNK4, AC110285.6, CCNL1, MECOM, RNF157, ENSG00000249176, TSC22D1, PHC1, KCNG3,
TMEM184A, AP000347.2, SIGLEC9, ULK1, CTDSP1, SLC12A3, CCP110, ATG16L2, NCOR2, TH2LCRR, ACLY, GSPT1, ENSG00000223951, ZNF227, RNU1-31P, LINC01409, NORAD, SLC6A12, AHRR, AC011603.3, ENSG00000225173, CCDC149, LHFPL4, AMOTL1, ENSG00000280194,
LOC101929269, ORC3, MRO, TIMP1, CCDC74A, TRPC4AP, RN7SL3, RAE1, VPS51, ARHGAP4, CCDC30, PGBD2, FCHO2, USP19, LINC02846, PEG10, EIF5A2, AK5, ENSG00000226838, ZNF695, SIX1, DDC, ENSG00000259229, REXO1, ENSG00000270960,
DHX29, MASP1, GLIPR1L2, NOTCH3, ENSG00000272677, ENSG00000166530, RUSC1, RPS7, GTF3C3, RNF32, MAPK8IP3, LAMC2, PIK3AP1, EMC1, TMCC3, GTF2H5, TCTN3, CASTOR1, HEYL, NAALADL2, KANSL1-AS1, PAX6, CCNE1, RPL31P59, YBX3,
INO80B-WBP1, ENSG00000256073, LINC00484, COL20A1, KIAA1217, MIR3938, CDC26, ENSG00000228056, HMOX1, FMNL1, FAM228B, LOC101927588, SLC68A2P, SUPT6H, GTF2IP12, OGFOD3, GALNT18, PPP2R5C, POLDIP2, MTHFD2L, IL12RB1, KLF4, LPIN3, SLC38A2, PELATON,
SNAPC3, SLC9A1, UPK3B, ATOSB, MAPK4, PCDHGB1, TCF7L1, EMX1, ENSG00000223782, RPS10, ANGEL1, ASB9, NFYC, RCN1, IL17RC, CCDC86, PNCK, RNU1-103P, AL355001.1, CPT1A, ENSG00000280220, RIOX2, GPR157, NABP2, POP4,
ENSG00000235636, TMED7, ENSG00000276576, EEF2, LOC107984918, SHKBP1, LINC02611, RNU6-15P, COL14A1, LGMN, CHP2, AC093503.1, IMP4, PFN4, LOC124902923, SAR1A, AC018716.1, ARHGEF4-AS1, AC079385.3, FXYD4, ENSG00000258615, NR1D2, CTBP2, ZNF750, AL162386.2,
ZFAT, PRC1, HK2-DT, MYL10, FHIP2B, CA12, KCTD21-AS1, NDUFAF1, TRAPPC12, ENSG00000163156, ZNF652-AS1, ZMYND12, AC068234.3, PAXBP1-AS1, ENSG00000227543, EXOC3L4, KEAP1, MAPK12, SEPTIN7P6, MTR, EIF1AX, WLS, RTL6, SPINK5, PPP1R42,
FYB1, LINC02304, INSIG2, RO60, ENSG00000267322, SERPINH1, GPATCH11, AP001619.2, FHIP2A, ENSG00000255339, SDHAF2, ENSG00000258957, WNK2, CRMP1, NPHP1, RNY4P25, CLN8-AS1, SV2B, HMGB1, EEF1A1, TTC33, VIM, LRRC45, ZC3HC1, FGD5-AS1,
RPL27, TPK1, CLEC16A, AC004951.1, ZNF230, GRAMD1B, AC008738.6, DDX60L, FAIM, LINC01562, AC008735.2, MIR203A, CAMP, LINC00662, KLC1, WDR55, MIR23B, ENSG00000246283, GIGYF2, CD59, RXRA, NMT1, SRP68, DMP1-AS1, CMIP,
ZFPL1, EXD2, SLC6A3, CECR2, NTRAS, CTNNBIP1, ENSG00000257097, BET1, STIM2-AS1, USP43, TRIM50, PLCH2, PFAS, DNAJA4-DT, RTN4RL1-AS1, RPS2P37, C12orf57, THEM4, ENSG00000258754, TCEANC2, ENSG00000273155, AC105460.1, XXYLT1, ENSG00000218198, TRPM2,
CRTC3, KANSL1L, GJB1, POLA1, CPVL-AS2, RNU6ATAC27P, ZBP1, ALDH1A3-AS1, RAD1, TEX9, PPFIA1, RNU6-826P, ENSG00000279796, SPOCD1, ICA1, FBXO17, ENSG00000282300, SCARNA20, ENSG00000231294, CHRNA1, RN7SL69P, MRPL57P7, FBXO11, AC009127.1, EDN2
